# ZNF205 (zinc finger protein 205)

Organism: Homo sapiens
Source: ChEA3 tissue library, colon
Content: genes co-expressed with the factor in samples of this tissue

Co-expressed genes (300):
NUBP2, CCDC124, WDR24, BCL7C, ATP2A1, MED27, ZNF629, DNASE1L2, TIMM44, MYG1, TGFBR3L, NCAPH2, DDN, SLC4A2, ESS2, DEXI, EMC9, ADAM21, TMED1, ATAD3A, EEF2KMT, GAPDHS, PELI3, PRR22, MANEAL,
TOP1MT, RBFA, TOMM40, THOP1, MRPS2, SLX9, PRMT1, NEURL4, FOXK2, PTDSS2, CTU2, RUVBL2, CTB-50L17.10, PPP1R35, KLC2, BOP1, ATG101, MC1R, XAB2, SNRPB, NUDT14, MRM3, EEF1D, LRRC45, NOC2L,
GET3, UNC45A, NOC4L, CPSF1P1, CCNF, FAM187A, HGS, CCNQ, RRP9, GCSHP5, PPP1R14B, GPS1, ELOA, ALKBH2, NME2, TRAP1, HRAS, FBXL19, TMEM147, CDT1, HAUS5, DRC4, POLRMT, TCP10L, EXOSC4,
CUEDC2, RPS10, DFFBP1, RECQL4, LRFN4, ARMC5, OR7E38P, POLD1, WDR46, DHX30, SARS2, FKBP4, PES1, RRP1, CTB-60B18.10, RANGAP1, EHMT2, BMS1, PDRG1, HES4, NME1, MYL6B, DDX54, P3H3, GTF2F1,
E2F4, POMGNT2, NAP1L4, MON1A, MTX1, GCAT, TRIM28, RCL1, SKOR1, PGP, RP13-512J5.1, MRTO4, GTF2H4, C16orf46, DONSON, PUF60, MRGBP, ADSL, ZNF593, PA2G4, ZNHIT2, SSRP1, CHTOP, MTA1, TEDC2,
SAPCD1, SNF8, ARHGEF19, PTPMT1, CDH24, NPM3, DHX37, GPX4, ZMYND19, LRP3, BYSL, BEND3P3, UBE2M, FARSA, RHBDD3, ALYREF, RP11-392E22.9, RRP7A, RNF26, NOP14, PSMB7, ZNF598, SNAPC4, HEXIM2, MRPL38,
TBC1D26, KEAP1, NELFB, TRMT44, ALX3, OVCA2, MAZ, SPOUT1, CDK2, C20orf204, NUTF2, ETNK2, PRPF31, SUV39H1, FBL, RITA1, RTN4RL2, ELAC2, ZC3HC1, GRHPR, ZNF48, SRSF9, MRPS26, ARL6IP4, PELP1,
SERGEF, THOC6, LBX2, SLC68A1, SLC25A1P5, SAE1, PDF, BCAN, MTFP1, METRN, ANKRD13B, UBE2S, FGF11, GCSH, USP5, DNAAF3, PPP5C, POLR3H, YRDC, SCRIB, MSH5-SAPCD1, WDR77, RP11-96L14.7, CSPG4P10, PKN3,
NR2C2AP, RNF208, NOB1, CDIPTOSP, RBAK-RBAKDN, SAPCD2, PTCHD3P1, TMEM151A, H2AX, SCX, PSMD3, RP3-461F17.3, SNRPD2, DVL1, MNAT1, GFER, ERI3, DNAJC9, RNF40, IRF2BP1, ZNF174, SURF2, NSUN5, RRP36, PRMT5,
MBD3, TMEM201, ZFTA, SAC3D1, FOXD4, RP11-392E22.5, SERHL2, TRAPPC2L, GS1-259H13.13, RPUSD2, SRRT, HMG20B, POLR1E, MRPL37, KCNQ2, HDHD5, ABCF2, SLC39A3, LZTS2, WDR5, FDX2, STK32C, SORD, UQCC4, RPL18,
BUD23, AP2M1, BAIAP2, ACTR5, JAG2, FTSJ3, MRPS34, PRIM2, ADGRL1, CCDC137, PRDX1, FANCE, CDC34, C1orf35, DUXAP8, FAM90A2P, EDC4, FKBPL, GLIS2, RCC1, ECI1, KCNIP2, RP11-403F21.4, RBM19, RP11-98J23.2,
PKMYT1, EMC8, CTU1, NBEAP3, NRN1L, CBX8, MTHFD1L, UTP4, USP39, AC093724.2, CEP131, LONP1, RP11-55J15.2, FDXR, VARS1, FAM171A2, POP7, FAM27B, OBI1, RCC1L, RAC3, FAM86HP, KIF2C, POLR1H, BAHD1
